Life stage: 483 min post first-cleavage Ce
Species: Caenorhabditis elegans
Database: WormBase development annotations
Description: The time period encompassing the 483rd minute post first cleavage at 20 Centigrade with respect to Sulston's lineage tree.
Identifier: WBls:0000594
Parent terms: is a occurrent; is a C. elegans life stage occurring during 2-fold embryo; part of 2-fold embryo Ce

Genes expressed at this stage: WBPaper00040986 (56):
alr-1, cnd-1, lin-39, lsy-27, dsl-1, rad-54.L2, ceh-6, gadr-1, tbx-8, ceh-16, nhr-69, fkh-4, egl-27, F21D5.9, swsn-7, madf-10, dhhc-10, ttx-3, unc-130, nhr-171, nhr-49, C25D7.10, ceh-41, pal-1, ceh-21,
glp-1, nhr-23, ceh-43, saeg-2, nhr-68, eor-1, rbm-26, ama-1, pha-4, nhr-25, die-1, moe-3, mab-5, egl-5, sdz-28, lin-26, elt-1, cdc-5L, R144.3, pgp-3, elt-6, zip-8, nfyb-1, myrf-2, tps-2,
ges-1, sup-37, C50F7.5, mnm-2, attf-4, cep-1
